# ZNF572 (zinc finger protein 572)

Organism: Homo sapiens
Source: ChEA3 tissue library, lung
Content: genes co-expressed with the factor in samples of this tissue

Co-expressed genes (300):
C8orf33 PCDHA1 CEP85 ERCC3 MSH2 ATAD2 CSH2 AF186192.5 DHX15 RAD21 IGHVIII-38-1 ZNF300 TCAM1P GAPDHP54 PCDHA2 HDGF PPFIA3 AC079305.5 SMG5 RP11-58A17.2 DSCR8 PLAC8L1 GSTP1P1 RP11-754I20.1 PCDHA3
GTF2IP6 CT83 COX7B2 BAGE5 HTR2C FOXR2 RP11-167P23.4 PCDHB6 RP11-21I4.3 PPAT PAGE5 CU104787.1 RASGEF1C RP5-1053E7.2 CNTNAP4 TAF2 HLTF SMC1B OR8A1 OR1J1 NXF2 RP11-235E17.5 GRIN1 ZNF733P CSAG1
ATL2 CTBP2P1 RP11-589M2.1 WDHD1 RP11-715L17.1 MAGEA12 HSP90AB1 SUPT16H MAEL POLR1B ZNF112 ZNF229 PAICS NOL11 DHX40 FTCD RP11-571F15.2 MOCS1P1 FOXRED2 RP11-78F17.3 AC018696.1 ATAT1 MAGEA2 MAGEA8 CCNB3
HOMER2P1 KRTAP10-5 PCDHB15 KIFC1 XPO5 ZNF740 HNRNPDLP4 SLC25A15P4 AFG3L2 NLE1 TRAIP EIF3E MAGEA3 RP11-611L7.2 KLRG2 ASPNAT ADGRA3 EZH2 RNF17 TCFL5 MEIOB CIMAP1D MSH6 VN1R85P RFC5
TRIM37 BRME1 MCM3 LAPTM4B MTNAP1 RFC1 DUSP5P1 RP11-20I20.1 MBTPS1 RAC1P9 GAGE13 MTHFSD CCT3 NOC2L RAD54L NUP155 FMR1NB FANCA HPDL AACSP1 PODXL2 BUB1 TACC3 SNRNP200 SNX18P24
NKX3-2 TMEM123 VARS1 AC009237.8 MAN1B1 GART DSCC1 NCAPD3 CKS1B TIGD7 WDR3 COG4 LETM1P2 PLEKHG4 SRPK1 MSL3B RP11-263F14.3 PANX3 CNN2P2 SLC45A1 GLO1 HNRNPC PFDN6 OR8Q1P RPL37
SYT1 RP11-1E11.1 ZFR ZNF784 IQGAP3 PRRC2A CHD4 ZFP41 MAGEA6 LRPPRC IGHV7-40 RNF212 CIP2A RFC3 RAD51AP1 ISYNA1 PTPDC1 PCDHGA2 LNP1 IGHVII-46-1 RCC2 NUP205 PTGER1 EHMT2 OR6L1P
OR8B9P KCNQ5 ANKRD63 LSM14B MRPS30 SREBF1 DHRS2 DCAF12L2 NXF2B RACGAP1 SMARCAD1 INTS4 GBA3 CLNS1A KARS1P1 INTS8 FANCG KHDC4 PUS7 CDCA8 PWWP3B TONSL PRKDC SMIM45 EPCAM
IGHVII-44-2 TMEM74 PYCR1 MC5R PGAM1P7 ZNF512B CHTF18 CDC6 UBE2T RAC3 KIF2C DDX11 FBXO41 U2SURP ZKSCAN2 DSCR4 RP11-22B23.1 CCT4 PREPL HORMAD1 VN2R19P AC009237.2 DNAJC11 IGHVIII-44 HAPLN2
SHBG XPO7 FXR1 UCK2 EFNB3 MAP7D2 CKAP2L DDX27 AC009237.11 UTP20 KHDRBS3 NUDCD1 PWP2 RP13-672B3.2 XRCC5 ZNF775 RPS7 RPL7L1P12 BUB1B RPL30 OTUD6B SACK1D RAD54B OR13Z2P TROAP
CTPS1 SYCE1 NCAPG2 DCAF16 PRP4K PRPSAP2 DROSHA CDCA2 CPSF1 OIP5 HOXD9 NIPSNAP1 RECQL4 SPIN3 WDR70 EIF4A1P12 CLK2 CCT2 RPRD1B ATP8B3 WWP1P1 ANKRD30BP3 SRSF1 RPL35 SLC25A13
TAL2 KNTC1 NUF2 CH17-140K24.5 NONO TPX2 CCDC137 SUZ12 PPP6R3 AURKB CAD DEPDC1B ANP32E CMTR1 CDCA3 PRDM13 RP11-344E13.1 RP11-272G22.2 HNRNPD DAP3 OTX1 NUCLEOLIN RPL7A SART3 WNT8B
